Phenotype: decreased RNA level during vegetative growth
Species: Schizosaccharomyces pombe
Database: PomBase single-locus phenotype annotations
Description: A cell phenotype observed in the vegetative growth phase of the life cycle in which the amount of RNA measured in a cell is lower than normal. Total RNA or a specific RNA, such as the mRNA transcribed from a gene of interest, may be affected.
Identifier: FYPO:0001117
Synonyms: decreased cellular RNA level during vegetative growth; decreased transcript level during vegetative growth; reduced RNA level during vegetative growth
Parent terms: is a decreased RNA level; is a altered RNA level during vegetative growth
Child terms with annotated genes: decreased RNA level during cellular response to hydrogen peroxide (27); decreased mature 25S rRNA level (4); decreased mature 5.8S rRNA level (2); decreased RNA level during cellular response to thiamine starvation (2); decreased RNA level during cellular response to hypoxia (9); decreased RNA level during cellular response to oxidative stress (1); decreased RNA level during cellular response to zinc ion (3); decreased RNA level during cellular response to purvalanol A (2); decreased RNA level during cellular response to iron ion starvation (4); decreased RNA level during cellular response to osmotic stress (2); decreased RNA level during cellular response to heat (9); decreased RNA level during cellular response to salt stress (16); decreased RNA level during cellular response to non-ionic osmotic stress (3); decreased RNA level during cellular response to glucose stimulus (4); decreased mature snoRNA level (2); decreased pre-mRNA level (8); decreased RNA level during cellular response to hydroxyurea (11); decreased RNA level during cellular response to UV (11); decreased centromeric outer repeat transcript level (50); decreased mRNA-derived small RNA level (4); decreased RNA level during cellular response to methyl methanesulfonate (10); RNA absent from cell during vegetative growth (40); decreased transposable element-derived small RNA level (1); decreased RNA level during cellular response to copper ion starvation during vegetative growth (3); decreased RNA level during cellular response to nitrosative stress (1); decreased mitochondrial RNA level (12); decreased rRNA precursor level (7); decreased mature 18S rRNA level (6); decreased RNA level during cellular response to menadione (4); decreased RNA level during cellular response to copper ion during vegetative growth (1); decreased RNA level during cellular response to diethyl maleate (1); decreased RNA level during cellular response to ionizing radiation (1); decreased mature snRNA level (5); decreased siRNA level (45); decreased RNA level during cellular response to methylglyoxal (1); decreased RNA level during cellular response to phosphate starvation (8); decreased RNA level during cellular response to calcium ion (2); decreased level of translation gene mRNA during vegetative growth (2); decreased level of nucleotide metabolism gene mRNA during vegetative growth (1); decreased level of amino acid biosynthesis gene mRNA during vegetative growth (1); decreased level of amino acid import gene mRNA during vegetative growth (1); decreased antisense RNA level (4); decreased level of mitotically up-regulated gene mRNA during vegetative growth (1); decreased level of lipid metabolism gene mRNA during vegetative growth (4); decreased level of nitrogen starvation gene mRNA during vegetative growth (1); decreased level of cell separation after cytokinesis gene mRNA during vegetative growth (9); decreased level of iron homeostasis gene mRNA during vegetative growth (1); decreased level of histone gene mRNA during vegetative growth (2); decreased RNA level during exit from mitosis (1); decreased level of cytokinesis gene mRNA during vegetative growth (2); decreased level of transport gene mRNA during vegetative growth (5); decreased RNA level during mitotic G2 phase (1); decreased level of iron assimilation gene mRNA during vegetative growth (2); decreased RNA level during cellular response to cadmium ion (3); decreased level of generation of precursor metabolites and energy gene mRNA during vegetative growth (2); decreased level of stress responsive gene mRNA during vegetative growth (2); decreased level of cell cycle regulated gene mRNA during vegetative growth (2); decreased RNA level during cellular response to zinc ion starvation (3); decreased mature ncRNA level (3); decreased mature rRNA level (7)

Genes whose perturbation gives this phenotype (153):
- aal1: aal1+ (wild_type, Overexpression, quantitative PCR) PMID:39358553
- ace2: ace2delta (deletion, transcript expression level) PMID:15689498
- ada2: ada2delta (deletion, transcript expression level) PMID:27558664
- adh1: adh1delta (deletion, transcript expression level) PMID:24003116
- adh4: adh4delta (deletion, transcript expression level) PMID:24003116
- alp13: alp13delta (deletion, quantitative PCR) PMID:17450151
- amo1: amo1delta (deletion, expression microarray) PMID:25375137
- atb2: atb2+ (wild_type, Overexpression, transcript expression level) PMID:3785193
- atf1: atf1delta (deletion, transcript expression level) PMID:26108447; atf1delta (deletion, transcript expression level) PMID:12784644; atf1delta (deletion, quantitative PCR) PMID:32915139; 2 more
- bdf2 (bromodomain-containing protein): bdf2delta (deletion, transcript expression level) PMID:24013502
- cay1: cay1delta (deletion, transcript expression level) PMID:25398909
- cbf11: cbf11(DBM) (amino_acid_mutation, Not assayed or wild type, quantitative PCR) PMID:38482739; cbf11delta (deletion, quantitative PCR) PMID:38482739
- cbf12: cbf12delta (deletion, quantitative PCR) PMID:38482739; cbf12(DBM) (amino_acid_mutation, Not assayed or wild type, quantitative PCR) PMID:38482739
- cdc10: cdc10-C4 (partial_amino_acid_deletion, Not assayed or wild type, transcript expression level) PMID:15302827; cdc10+ (wild_type, Knockdown, transcript expression level) PMID:7739540; cdc10-129 (amino_acid_mutation, Not assayed or wild type, transcript expression level) PMID:16618806; 2 more
- cdk11 (Cdk11-cyclinL compex kinase subunit Cdk11): cdk11delta (deletion, transcript expression level) PMID:23122962
- cdk9 (P-TEFb-associated cyclin-dependent protein kinase Cdk9): cdk9-T120G (amino_acid_mutation, Not assayed or wild type, quantitative PCR) PMID:19328067
- cgs1 (cAMP-dependent protein kinase regulatory subunit Cgs1): cgs1delta (deletion, transcript expression level) PMID:11739717
- cid14: cid14delta (deletion, transcript expression level) PMID:28541282
- cip2: cip2delta (deletion, expression microarray) PMID:25375137
- clp1: clp1delta (deletion, transcript expression level) PMID:38415071; clp1-C286S (amino_acid_mutation, Not assayed or wild type, transcript expression level) PMID:38415071
- cox18: cox18delta (deletion, transcript expression level) PMID:16911509
- cpc2: cpc2-W43* (partial_amino_acid_deletion, Null, transcript expression level) PMID:23671279; cpc2delta (deletion, transcript expression level) PMID:23671279
- cpn1: cpn1delta (deletion, Chromatin immunoprecipitation experiment) PMID:40063661
- crm1: crm1+ (wild_type, Overexpression, Northern assay) PMID:12896976
- csx1: csx1delta (deletion, expression microarray) PMID:25375137
- ctf1: ctf1delta (deletion, expression microarray) PMID:25375137; ctf1delta (deletion, Enzyme assay data) PMID:30355770
- cuf1: cuf1delta (deletion, transcript expression level) PMID:17477863
- cyr1: cyr1delta (deletion, transcript expression level) PMID:9535817
- dri1: dri1delta (deletion, expression microarray) PMID:25375137
- duf89 (cobalt/nickel-dependent phosphatase): duf89delta (deletion, transcript expression level) PMID:36882296; duf89delta (deletion, gel electrophoresis) PMID:36882296
- ecl1: ecl1delta (deletion, transcript expression level) PMID:24696293
- ell1: ell1delta (deletion, quantitative PCR) PMID:33533152
- epe1: epe1delta (deletion, transcript expression level) PMID:24013502
- erd2: erd2delta (deletion, quantitative PCR) PMID:38360270
- fxn1 (frataxin): fxn1delta (deletion, transcript expression level) PMID:23115244
- gar2: gar2delta (deletion, expression microarray) PMID:25375137
- gcn2: gcn2delta (deletion, transcript expression level) PMID:23671279
- gcn5: gcn5delta (deletion, transcript expression level) PMID:27558664
- gcs1 (glutamate-cysteine ligase Gcs1): gcs1delta (deletion, transcript expression level) PMID:18223116
- gpa2: gpa2-R176H (amino_acid_mutation, Not assayed or wild type, reporter gene assay) PMID:19266076
- grx4: grx4delta (deletion, transcript expression level) PMID:23115244; grx4delta (deletion, transcript expression level) PMID:25806539; grx4+ (wild_type, Knockdown, transcript expression level) PMID:21531205
- gtr1: gtr1delta (deletion, quantitative PCR) PMID:26689777; gtr1delta (deletion, transcript expression level) PMID:27227887
- gtr2: gtr2delta (deletion, quantitative PCR) PMID:26689777; gtr2delta (deletion, transcript expression level) PMID:27227887
- hos2: hos2delta (deletion, quantitative PCR) PMID:27538348
- htb1: htb1-G52D (amino_acid_mutation, Not assayed or wild type, quantitative PCR) PMID:40402811; htb1-P102L (amino_acid_mutation, Not assayed or wild type, quantitative PCR) PMID:40402811; htb1-D67H (amino_acid_mutation, Not assayed or wild type, quantitative PCR) PMID:40402811; 6 more
- ies6: ies6delta (deletion, transcript expression level) PMID:28904333
- int6: int6delta (deletion, Western blot assay) PMID:11071922
- isp7: isp7delta (deletion, transcript expression level) PMID:24344203
- kcs1: kcs1-E834K (amino_acid_mutation, Not assayed or wild type, transcript expression level) PMID:38133430; kcs1-R332T (amino_acid_mutation, Not assayed or wild type, transcript expression level) PMID:38133430; kcs1-L338R (amino_acid_mutation, Not assayed or wild type, transcript expression level) PMID:38133430
- lam2: lam2delta (deletion, quantitative PCR) PMID:26689777; lam2delta (deletion, transcript expression level) PMID:27227887
- loz1: loz1delta (deletion, transcript expression level) PMID:24003116; loz1-1 (amino_acid_mutation, Not assayed or wild type, transcript expression level) PMID:24003116
- lsd1: lsd1delta (deletion, transcript expression level) PMID:17371846
- lsk1: lsk1delta (deletion, transcript expression level) PMID:20605454
- mae2: mae2-promoter(TATA) (nucleotide_mutation, Not assayed or wild type, transcript expression level) PMID:10187772; mae2-UAS1 (nucleotide_mutation, Not assayed or wild type, transcript expression level) PMID:10187772; mae2-UAS2 (nucleotide_deletion_and_mutation, Not assayed or wild type, transcript expression level) PMID:10187772
- mamRNA: mamRNA-BPmut (nucleotide_mutation, Overexpression, gel electrophoresis) PMID:40185772; mamRNA-BP+3'SSmut (nucleotide_mutation, Overexpression, gel electrophoresis) PMID:40185772; mamRNA-5'SSmut (nucleotide_mutation, Overexpression, gel electrophoresis) PMID:40185772; 2 more
- mbx2: mbx2delta (deletion, transcript expression level) PMID:23311928
- mcs6: mcs6-L87G (amino_acid_mutation, Not assayed or wild type, quantitative PCR) PMID:19328067
- med13: med13delta (deletion, transcript expression level) PMID:12738880
- mga2: mga2delta (deletion, transcript expression level) PMID:27053105
- mit1: mit1delta (deletion, expression microarray) PMID:20118936
- mks1: mks1delta (deletion, transcript expression level) PMID:38269097
- mti2: mti2delta (deletion, quantitative PCR) PMID:40427588; mti2delta-insertion (partial_amino_acid_deletion, Knockdown, quantitative PCR) PMID:40427588
- mtl16 (methyltransferase Mtl16): mtl16delta (deletion, transcript expression level) PMID:23173672
- nab2: nab2::kanMX6 (disruption, Null, transcript expression level) PMID:24081329
- ngg1: ngg1delta (deletion, transcript expression level) PMID:27558664
- npr2: npr2::kanMX4 (disruption, Null, quantitative PCR) PMID:26689777; npr2::ura4+ (disruption, Null, quantitative PCR) PMID:26689777
- npr3: npr3delta (deletion, quantitative PCR) PMID:26689777
- nrd1: nrd1delta (deletion, transcript expression level) PMID:19279143
- nrl1 (NRDE-2 family protein): nrl1delta (deletion, quantitative PCR) PMID:34209806
- nup211: nup211-1435* (partial_amino_acid_deletion, Not assayed or wild type, transcript expression level) PMID:41974504
- pab1: pab1-4 (unknown, Not assayed or wild type, transcript expression level) PMID:24634168
- pab2: pab2delta (deletion, expression microarray) PMID:25375137
- pac1: pac1-A342T (amino_acid_mutation, Not assayed or wild type, transcript expression level) PMID:2406130; pac1-A342T (amino_acid_mutation, Not assayed or wild type, transcript expression level) PMID:7616961
- pan3: pan3delta (deletion, expression microarray) PMID:25375137
- pap1: pap1delta (deletion, transcript expression level) PMID:15135546; pap1delta (deletion, quantitative PCR) PMID:22840777; pap1delta (deletion, quantitative PCR) PMID:17668038; 3 more
- pas1: pas1delta (deletion, transcript expression level) PMID:16115814
- pcl1 (Fe(2+) transporter Pcl1): pcl1-CCAAT-promoter (nucleotide_mutation, Not assayed or wild type, transcript expression level) PMID:16963626; pcl1--680--211-promoter (partial_nucleotide_deletion, Not assayed or wild type, transcript expression level) PMID:16963626
- pho1: pho1(pro1delta-1--346) (partial_nucleotide_deletion, Not assayed or wild type, transcript expression level) PMID:24493644
- pho7: pho7delta (deletion, quantitative PCR) PMID:39105351; pho7delta (deletion, transcript expression level) PMID:29414789
- php2: php2delta (deletion, transcript expression level) PMID:16963626; php2delta (deletion, transcript expression level) PMID:23832353; php2delta (deletion, cell growth assay) PMID:9372932
- php3: php3delta (deletion, quantitative PCR) PMID:38360270
- php4: php4+ (wild_type, Overexpression, quantitative PCR) PMID:38272226
- php5: php5delta (deletion, cell growth assay) PMID:9372932
- pla1: pla1-ts37 (unknown, Not assayed or wild type, transcript expression level) PMID:23151475
- pmc3: med27-S235A (amino_acid_mutation, Not assayed or wild type, transcript expression level) PMID:23122962
- pmc4: med4-S115A,S204A,S218A (amino_acid_mutation, Not assayed or wild type, transcript expression level) PMID:23122962
- pmk1: pmk1delta (deletion, transcript expression level) PMID:17881729
- pmp1: pmp1-M2 (nucleotide_mutation, Not assayed or wild type, transcript expression level) PMID:12931193; pmp1-M12 (nucleotide_mutation, Not assayed or wild type, transcript expression level) PMID:12931193; pmp1-M23 (nucleotide_mutation, Not assayed or wild type, transcript expression level) PMID:12931193; 1 more
- pob3: pob3delta (deletion, transcript expression level) PMID:17614284
- ppr10 (protein Ppr10): ppr10::KanMX6 (disruption, Null, transcript expression level) PMID:27886462
- ppr2 (PPR repeat-containing protein Ppr2): ppr2delta (deletion, quantitative PCR) PMID:38499131
- prp1 (U4/U6-U5 snRNP complex subunit Prp1): prp1-ts (unknown, Not assayed or wild type, transcript expression level) PMID:2798130
- prp2: prp2-ts (unknown, Not assayed or wild type, transcript expression level) PMID:2798130
- prp3: prp3-ts (unknown, Not assayed or wild type, transcript expression level) PMID:2798130; prp3-2 (unknown, Not assayed or wild type, transcript expression level) PMID:9745017
- prp5: prp5-1 (unknown, Not assayed or wild type, transcript expression level) PMID:9745017
- prr1: prr1delta (deletion, transcript expression level) PMID:10348908; prr1delta (deletion, transcript expression level) PMID:22212525
- prt1: prt1delta (deletion, quantitative PCR) PMID:22840777
- prt2: prt2delta-1 (partial_nucleotide_deletion, Null, transcript expression level) PMID:29414789; prt2delta-2 (partial_nucleotide_deletion, Null, transcript expression level) PMID:29414789
- puf1: puf1delta (deletion, expression microarray) PMID:25375137
- ras1: ras1-val17 (amino_acid_mutation, Not assayed or wild type, transcript expression level) PMID:2300054
- red1 (protein Red1): red1delta (deletion, expression microarray) PMID:25375137; red1delta (deletion, transcript expression level) PMID:21317872
- red5 (zinc finger CCCH domain-containing protein): red5-2 (amino_acid_mutation, Not assayed or wild type, transcript expression level) PMID:23658229
- res1: res1delta398 (partial_amino_acid_deletion, Overexpression, transcript expression level) PMID:7739540; res1delta448 (partial_amino_acid_deletion, Overexpression, transcript expression level) PMID:7739540; res1delta (deletion, transcript expression level) PMID:11781565; 2 more
- rhn1: rhn1delta (deletion, Enzyme assay data) PMID:30355770; rhn1delta (deletion, transcript expression level) PMID:22912768
- rnc1 (RNA-binding protein Rnc1): rnc1delta (deletion, expression microarray) PMID:25375137; rnc1delta (deletion, transcript expression level) PMID:12931193
- rpb1: rpb1-12xS2ACTD (unknown, Not assayed or wild type, transcript expression level) PMID:21931816; rpb1-CTD-S2A (amino_acid_mutation, Not assayed or wild type, transcript expression level) PMID:20605454
- rpm1: rpm1delta (deletion, expression microarray) PMID:25375137
- rrp6: rrp6delta (deletion, transcript expression level) PMID:29414789
- rsm1 (zinc finger C3HC-type containing RNA export factor Rsm1): rsm1delta (deletion, transcript expression level) PMID:41974504
- rst2: rst2delta (deletion, transcript expression level) PMID:10982411; rst2delta (deletion, transcript expression level) PMID:11739717
- saf5: saf5delta (deletion, transcript expression level) PMID:24298023
- sak1: sak1-891 (unknown, Not assayed or wild type, transcript expression level) PMID:25908789
- sce3: sce3delta (deletion, expression microarray) PMID:25375137
- sck1: sck1delta (deletion, transcript expression level) PMID:38269097
- scr1: scr1::ura4+ (disruption, Null, transcript expression level) PMID:9535817
- scw1: scw1delta (deletion, expression microarray) PMID:25375137
- sep1: sep1delta (deletion, transcript expression level) PMID:25908789; sep1delta (deletion, Western blot assay) PMID:12668659; sep1delta (deletion, transcript expression level) PMID:15689498; 1 more
- set1: set1delta (deletion, expression microarray) PMID:25375137
- set2: set2delta (deletion, transcript expression level) PMID:28903048
- set3: set3delta (deletion, quantitative PCR) PMID:27538348
- sin1: sin1delta (deletion, transcript expression level) PMID:24344203
- siw14: siw14delta (deletion, transcript expression level) PMID:37772819
- smn1: tdSMN (fusion_or_chimera, Not assayed or wild type, gel electrophoresis) PMID:23221635
- snf22: snf22delta (deletion, transcript expression level) PMID:18622392
- snf5 (SWI/SNF complex subunit Snf5): snf5delta (deletion, transcript expression level) PMID:18622392
- spl1: spl1-1 (nucleotide_mutation, Not assayed or wild type, transcript expression level) PMID:19636559
- SPOM_SPAC12B10.01C: hul6delta (deletion, quantitative PCR) PMID:38272226; hul6delta (deletion, transcript expression level) PMID:42489909
- SPOM_SPBC2A9.02: SPBC2A9.02delta (deletion, transcript expression level) PMID:23173672
- spt20: spt20delta (deletion, transcript expression level) PMID:33223513
- spt5: spt5-degron (fusion_or_chimera, Knockdown, transcript expression level) PMID:28366642
- spt6: spt6delta (deletion, expression microarray) PMID:25375137
- spt7: spt7delta (deletion, transcript expression level) PMID:33223513
- spt8: spt8delta (deletion, transcript expression level) PMID:19473263; sep9-307 (partial_nucleotide_deletion, Not assayed or wild type, transcript expression level) PMID:19473263
- sqs1: sqs1delta (deletion, expression microarray) PMID:25375137
- srb8: srb8delta (deletion, transcript expression level) PMID:12738880
- ssu72: ssu72-C13S (amino_acid_mutation, Not assayed or wild type, Enzyme assay data) PMID:30355770
- ste11: ste11-TR1-box (nucleotide_mutation, Not assayed or wild type, transcript expression level) PMID:10982411; ste11-Mb2 (nucleotide_mutation, Not assayed or wild type, transcript expression level) PMID:10982411; ste11delta (deletion, transcript expression level) PMID:1657709
- ste20: ste20delta (deletion, transcript expression level) PMID:24344203
- sty1: sty1delta (deletion, quantitative PCR) PMID:32915139; sty1delta (deletion, cell growth assay) PMID:15870269; sty1delta (deletion, transcript expression level) PMID:9154834; 2 more
- swd22: swd22delta (deletion, transcript expression level) PMID:24945319
- teb1: teb1-1 (amino_acid_mutation, Not assayed or wild type, transcript expression level) PMID:23314747
- tma20: tma20delta (deletion, expression microarray) PMID:25375137
- tor1: tor1delta (deletion, transcript expression level) PMID:24344203; tor1delta (deletion, transcript expression level) PMID:17179073; tor1delta (deletion, transcript expression level) PMID:15466417; 1 more
- tor2: tor2-51 (unknown, Not assayed or wild type, transcript expression level) PMID:24344203; tor2-51 (unknown, Not assayed or wild type, transcript expression level) PMID:17046992; tor2-L2048S (amino_acid_mutation, Not assayed or wild type, quantitative PCR) PMID:26689777; 3 more
- tsc1 (Rheb GAP, hamartin Tsc1): tsc1delta (deletion, transcript expression level) PMID:16115814; tsc1delta (deletion, transcript expression level) PMID:17179073; tsc1delta (deletion, transcript expression level) PMID:17556368; 1 more
- tsc2: tsc2delta (deletion, transcript expression level) PMID:16115814; tsc2delta (deletion, transcript expression level) PMID:17179073; tsc2delta (deletion, transcript expression level) PMID:17556368; 1 more
- upf1: upf1delta (deletion, transcript expression level) PMID:16914721
- usp102: usp102delta (deletion, expression microarray) PMID:25375137
- vip1: vip1delta (deletion, expression microarray) PMID:25375137
- vtc4: vtc4delta (deletion, transcript expression level) PMID:36820394
- wbp4: wbp4delta (deletion, expression microarray) PMID:25375137
- wis1 (mitogen-activated protein kinase kinase Wis1): wis1delta (deletion, transcript expression level) PMID:7498541
- zfs1: zfs1delta (deletion, expression microarray) PMID:25375137

Further genes annotated to more specific terms (164):
ago1, alm1, ams2, ani1, arb1, arb2, ash2, bmc1, cbp7, cbp8, cdc20, cdc28, cds1, chk1, chp1, chp2, cid12, cid13, cid16, cis4, ckb1, clr1, clr2, clr3, clr4,
coq7, coq8, ctr6, cut6, cwf10, cyc1, dcr1, dlp1, dps1, dsh1, eaf1, ebp1, elp3, eri1, ers1, fep1, fil1, fra2, gad8, gaf1, gem8, grc3, grn1, hba1, hmo1,
hsf1, hsp90, hus1, iec1, leo1, lid2, lkh1, lrs1, lsd2, maf1, mak1, mak2, mak3, mas5, mcs4, mdn1, mei4, meu17, mis3, mlo3, mms19, mpa1, mpn1, mrh5, mss116,
mtf1, mtf2, mug174, myo1, nc-tco1, not3, nrs1, ntp1, nts1, nuc1, ofd2, opi10, pcr1, pet127, pho8, phx1, pim1, pin1, pir2, pka1, plb1, plo1, pmh1, pof8, ppb1,
ppk29, prp10, prp12, prp16, prz1, pyp1, pyp2, rad1, rad17, rad26, rad3, rad51, rad9, rdp1, res2, rik1, rmn1, rmr1, rpa43, rpb2, rpb7, rpc34, rpl3001, rpl3002, rpo41,
ryh1, saf1, scp1, sdc1, sde2, sen1, sgf73, shg1, shy1, sla1, smd3, sme2, snp27, snu2, spc2, SPOM_SPCC417.09C, sre1, stc1, swi6, tan1, tas3, tgs1, thi1, tri1, trm112,
trm6, trm8, trm9, trz2, utp24, uvi15, wat1, wee1, win1, wis4, yox1, zhf1, zip1, zrt1
